positive regulation of chondrocyte hypertrophy (GO:1903043)
Mus musculus, miEAA, GO Annotations indirect mature

microRNAs (6):
mmu-miR-122-5p mmu-miR-149-5p mmu-miR-15a-5p mmu-miR-21a-5p mmu-miR-3065-5p mmu-miR-877-3p
